# GTEx Ovary 20-29 vs 70-79

Organism: Homo sapiens
Source: Enrichr library GTEx Aging Signatures 2021
Set type: genes differentially expressed between older and younger samples
Resource: https://gtexportal.org/

Up-regulated or higher (250):
ABCB5, ACE2, ACTBL2, ADAMTS4, ADCY8, ADGB, ADRB1, ALX1, ANKRD18A, ANKRD30BL, ANKRD62P1, ANXA13, AQP10, AREG, B3GALT5, BNIP3P28, BNIP3P30, BRS3, BSND, C14orf39, C2CD4A, C3orf86P, C4A, C7orf57, CALCA,
CCDC198, CCL11, CDCP1, CDH10, CFAP276, CFAP47, CFAP74, CHFR-DT, CHI3L1, CHI3L2, CHRNA4, CROCC2, CRPPA-AS1, CSF3, CTAGE12P, CTAGE15, CTAGE4, CXCL14, CXCL8, CYP19A1, CYP21A1P, CYP3A43, CYP3A7, CYP4B1, CYP4F11,
CYSLTR2, DCDC1, DIRAS2, DLK1, DLX3, DMP1, DNAH11, DNAH5, DNAI1, DNAI3, DPP6, EGF, ENPP7P7, ENPP7P9, ERICH2-DT, EXOC5P1, FAM163B, FAM216B, FAM225B, FAM95B1, FATE1, FOSL2-AS1, FUT9, GABRA2, GACAT3,
GALNT12, GALNT13, GALR1, GLT6D1, GMNC, GPR171, GUSBP3, H2BC26, HCN1, HKDC1, HNRNPA3P14, HOOK1, HOXA11, HOXD10, HOXD11, HSPA8P4, HSPD1P7, IFNL4, IGFBP1, IL12B, IL6, INSYN2B, KAAG1, KCNK2, KIF1A,
KLRC4, KRT7-AS, LDLRAD1, LINC00543, LINC00954, LINC00958, LINC00964, LINC01028, LINC01233, LINC01291, LINC01317, LINC01539, LINC01563, LINC01567, LINC01700, LINC01985, LINC02060, LINC02388, LINC02432, LMO3, LOC100288001, LOC100418888, LOC101927727, LOC101927760, LOC101928389,
LOC101928858, LOC107985075, LOC107986412, LOC283683, LOC644669, LOC646112, LPA, LPAR3, LRRC63, LRRIQ1, MAP3K19, MAP3K2-DT, MAPK8IP1P1, MIR137HG, MORC1, MS4A8, MT2A, MTHFD2P1, MTND4P16, MUC7, NAP1L6P, NDST4, NEFM, NGF-AS1, NKX3-2,
NKX6-1, NPFFR1, NR4A3, NTRK1, NUP62CL, NXF3, NXPH2, OR2A20P, OR2A25, OR2A5, OR4A40P, OR4A41P, OR4A46P, PAEP, PAGE4, PANTR1, PAX2, PCDHA11, PCDHA12, PCDHA8, PCOLCE2, PCP4, PLA2G2A, PLAC9P1, POLR3DP1,
POPDC1-AS1, POU1F1, POU3F3, POU3F4, PRSS57, PTCHD4, PURPL, RAB6C-AS1, RAB6D, RAD51AP2, RARRES1, RASAL1, RASGRF1, RBKS, REN, RGPD1, RHOT1P1, RIMS2, RMST, RN7SKP30, RN7SL219P, RNU6-564P, RORB, RPL14P4, RPLP0P4,
RPS15AP29, RPS3AP53, RPS4XP20, RSPO1, RSPO3, RUMY4, SCGB2A1, SERPIND1, SERTM2, SFTPA1, SIX2, SLC1A3, SLC27A6, SLC30A10, SLC34A2, SLC5A8, SLC66A1LP, SLC6A12-AS1, SLC6A15, SLITRK5, SMN2, SNTN, SORCS3, SPATA18, SRARP,
SSTR5, STRA6, SULT1E1, SYT4, TAS2R46, TAS2R63P, TAS2R64P, TBX5-AS1, TCERG1L-AS1, TPTEP1, TRIM31-AS1, TSPAN19, TTLL10-AS1, TUNAR, UBE2DNL, UNC13C, UNC5B-AS1, USP43, VGLL2, VN1R85P, VSNL1, WDR72, WDR86-AS1, WFDC10B, ZBBX

Down-regulated or lower (250):
ACTL7B, ACTL8, ADAM29, ADCYAP1, ADIPOQ, ADM2, AGBL1, AIRN, ALPK2, ANKRD2, ANKS4B, ANO3, ASIC4, B3GNT3, BCAR4, BIRC5, BMP3, C11orf42, C5orf47, CALML3, CAPN13, CASR, CCNI2, CD1C, CDH17,
CDX2, CEACAM16, CEACAM22P, CELA2A, CELA3A, CELA3B, CHD5, CHRNA3, CHRNB4, CIMIP2A, CLCA4, CLEC4C, CLPS, CMKLR2, CNTF, COL10A1, CPA2, CR2, CRACD, CT69, CTNNA2, CTRB1, CTRB2, CTSG, CXCL6,
DCC, DDX4, DHRS9, DMRTB1, DPEP3, DPPA3, DPPA5, DRC11L, DSCAM, DTL, EIF4A1P1, EIF4E1B, ESCO2, FABP1, FAM106A, FAM167A-AS1, FAM182A, FAM30A, FBN2, FCRL5, FGFBP1, FIGLA, FOXR1, FOXS1, FUT3,
GAPT, GBX1, GDF3, GIMAP3P, GLI1, GLT1D1, GP2, GPA33, GPC3, GREM1, GRID1-AS1, GRIK2, GSDMA, GSDMC, GTSF1, GUCY1B2, H1-8, H2BP9, HABP2, HAPLN1, HDC, HHLA2, HJURP, HMGB3P10, IFNA2,
IFNA6, IGLON5, IHH, IL13, INS, KANK4, KCNQ1-AS1, KCNS3, KPNA7, KRT18P17, KRT20, LDHC, LHX8, LIN28A, LINC00323, LINC00601, LINC01235, LINC01310, LINC01356, LINC01504, LINC01511, LINC01582, LINC01630, LMAN1L, LMOD3,
LOC100129138, LOC100421273, LOC100421508, LOC100506281, LOC101929759, LOC102724560, LOC102724843, LOC105375431, LOC340268, LRRC38, LRRC3C, LRRC77P, LY86-AS1, MAGEB2, MDGA2, METTL21C, MGAT3, MIR205HG, MMP1, MS4A12, MTAPP2, MTCYBP18, MTFR2, MUC13, MYO18B,
MYOCOS, NANOGNBP2, NANOGP8, NCF1B, NCR1, NEK2, NGB, NLRP12, NLRP13, NLRP2, NLRP4, NLRP5, NLRP7, NLRP8, NLRP9, NMRK2, NOBOX, NODAL, NXPH4, OOSP2, OPRK1, OR51E1, PABPN1L, PADI6, PHEX,
PHGR1, PIANP, PIGR, PIWIL3, PKD1P2, PKHD1, PLEK2, PNLIPRP1, PRAMENP, PRKCG, PRM2, PRR23E, PRSS1, PRSS2, PTX4, PURG, REC114, REG1A, REG1B, REG3A, REG3G, RIMS1, RN7SL431P, RNF17, RPL18AP2,
RPL21P89, RPL7AP37, RPL7P12, RS1, SALL3, SGO1, SKA1, SLC15A1, SLC38A8, SLCO5A1, SLN, SOHLH2, SPIN2P1, SPINK1, SPRR1A, SPRR2D, STAB2, SYNDIG1, TBC1D3D, TBC1D3F, TBPL2, TCL1A, TDH-AS1, TMEM132E, TMEM215,
TMEM89, TNNT1, TPH2, TPSAB1, TPSB2, TPSD1, TRIL, TRIM50, TRPC6, TRPM5, TUBAP11, UMOD, UNC45B, UPK1A, VRTN, WBP11P1, WSCD1, ZAR1, ZAR1L, ZDHHC22, ZFP57, ZG16, ZNF723, ZP2, ZP4
